Organism: Rattus norvegicus
Source: Rat Genome Database disease ontology annotations
Evidence codes: ISO sequence orthology

Genes annotated directly (1):
- Tnf (tumor necrosis factor): ISO PMID:23996384

Further genes annotated to more specific terms (1):
Naa80

Disease: High-Frequency Hearing Loss
Hearing loss in frequencies above 1000 hertz.
Identifier: DOID:9008455
Synonyms: high frequency deafness
Parent terms: is a sensorineural hearing loss; is a Hearing Loss
Child terms with annotated genes: auroneurodental syndrome (1)
